# GOBP_INCLUSION_BODY_ASSEMBLY

Organism: Homo sapiens
Source: MSigDB 2026.2.Hs, GO biological process

inclusion body assembly

Members (29):
MARK2, BAG3, HSPA2, HSPA1B, CLU, PSMC5, DNAJB6, DNAJB3P, PSMC6, HSPA1A, DYRK1A, IFNB1, HSP90AA1, SNCAIP, APOE, MIR219A1, MAPT, SORL1, HDAC6, BAG5, UBD, PRKN, DNAJB2, DNAJB8, DNAJB1,
DNAJA4, TRIM37, PPP2CB, SACS

Exact source: GO:0070841
